Gene list: JUN (mouse)
Organism: Mus musculus
Source: Enrichr library TRANSFAC and JASPAR PWMs
Set type: genes with a predicted binding motif of a transcription factor near the promoter
Resource: http://jaspar.genereg.net/html/DOWNLOAD/

Genes (1699):
1700003F12Rik, 1700012B07Rik, 1700016H13Rik, 2200002J24Rik, 2310033P09Rik, 2410002F23Rik, 4833420G17Rik, 4921504E06Rik, 4930523C07Rik, 4930562C15Rik, 4933436I01Rik, 5031410I06Rik, 5430421N21RIK, 5530400C23Rik, Septin6, 6430550D23Rik, 9330159F19Rik, 9530068E07Rik, A130010J15Rik, A530016L24Rik, Aaas, Aasdh, Aatk, Abca7, Abcd3,
Abhd16a, Abhd6, Abi3, Abi3bp, Abl1, Ablim1, Ablim2, Abr, Acaa1a, Acads, Acat1, Acbd4, Acd, Acer2, Acp4, Acsf3, Acsl5, Actg2, Actl11, Actr3b, Acy3, Adam1b, Adamts20, Adamts1, Adck1,
Adcy8, Adprs, Adrb1, Aff3, Agrn, Ahcyl1, Ahi1, AI462493, AI747448, Aimp1, Airim, Akirin1, Akt2, Aldh7a1, Aldoa, Alg11, Alkal1, Alpl, Als2, Amer3, Amn1, Anapc10, Anapc16, Anapc5, Angel2,
Ank1, Ank2, Ankra2, Ankrd13c, Ankrd24, Ankrd40, Ankrd46, Ankrd54, Ankrd7, Anks1, Anks1b, Ano2, Ano6, Antxrl, Anxa10, Anxa13, Anxa3, Anxa6, Ap1b1, Ap2a1, Ap2b1, Api5, Aplf, Apol7a, Appbp2,
Aptx, Areg, Arfgap1, Arg2, Arglu1, Arhgap17, Arhgef12, Arid3a, Arih1, Ark2n, Arl4d, Arl5b, Arl8a, Arnt, Arrb1, Asb1, Ash2l, Aspdh, Asphd1, Aspscr1, Asxl3, Atad1, Atad2b, Atg14, Atg5,
Atic, Atl2, Atmin, Atp1a2, Atp2b2, Atp2b4, Atp5f1d, Atp6v0c, Atp6v1a, Atp6v1g3, Atp7b, Atxn1l, Aup1, Aven, Avpi1, Aym1, Azin1, B230217C12Rik, B3gnt3, B4galt3, Babam2, Bacc1, Bank1, Banp, Barx2,
Batf, Batf2, BB014433, Bbs1, BC005561, BC006779, BC017612, BC024659, BC026590, BC030307, BC048403, BC049762, BC089597, Bcar1, Bcat1, Bcl2a1a, Bdh1, Bdp1, Becn1, Bend6, Bhmt2, Birc2, Bms1, Bnc2, Bnip3l,
Bpifa3, Bpnt1, Braf, Brca2, Btaf1, Btbd2, Btbd35f10, Btbd35f11, Btbd35f12, Btbd35f14, Btbd35f17, Btbd35f18, Btbd35f2, Btbd35f20, Btbd35f5, Btbd6, Btg2, Bud23, BY080835, C1qa, C1qtnf12, C2cd4d, C3ar1, C5ar1, C87499,
Cabp2, Cadps2, Cald1, Calhm4, Calhm6, Calm5, Caln1, Calr3, Camk2d, Camp, Canx, Capn5, Capn9, Capza3, Cpb2, Cartpt, Casc3, Casp7, Casz1, Catsper1, Cbx8, Cc2d2a, Ccdc116, Ccdc18, Ccdc85b,
Ccdc85c, Ccdc86, Ccin, Ccl2, Ccl24, Ccn4, Ccna2, Ccnl1, Cct4, Cd248, Cd27, Cd300lg, Cd3e, Cd5, Cd79a, Cd99l2, Cdadc1, Cdc14b, Cdc23, Cdc37l1, Cdc42ep1, Cdca8, Cdk20, Cdk2ap2, Cdkn2b,
Cdon, Cds1, Cdx4, Cecr2, Cenpe, Cenpw, Cep15, Cep152, Cers1, Ces1d, Ces2e, Cfap126, Cfap144, Cfap210, Cfap96, Cfl2, Cgas, Chchd2, Chchd7, Chd8, Chgb, Chlsn, Chmp1b, Chn1, Chpf,
Chrnb2, Chst10, Churc1, Ciao2b, Cib4, Cilp2, Cimap1a, Cimap3, Cimip3, Cinp, Ckap2, Clasp2, Clca4c-ps, Clcn3, Clcn4, Clcnkb, Cldn10, Cldn6, Cldn9, Clec9a, Clk4, Cln8, Clpsl2, Clstn2, Clstn3,
Cmas, Cmip, CML3, Cmss1, Cmtm2a, Cmtm2b, Cmtm8, Cnga1, Cnga2, Cnn2, Cnot4, Col24a1, Col26a1, Commd7, Comt, Cope, Coq7, Coq8b, Cox15, Cox4i1, Cox5b, Cox6a2, Cpe, Cplane2, Cpne3,
Crb2, Crcp, Crem, Crh, Crkl, Crlf2, Crmp1, Crnn, Cryab, Crygn, Csdc2, Cse1l, Csf2ra, Csf3r, Csl, Csnk1d, Csnk1g2, Csnk1g3, Cspg4, Cst5, Ct45a, Ctc1, Ctf1, Ctnnal1, Ctnnb1,
Ctnnbip1, Ctnnd1, Ctxn2, Cul2, Cuta, Cwc22rt1, Cwf19l1, Cxcl16, Cxcl2, Cyc1, Cyld, Cyp2f2, Cyp2u1, Cyp3a57, Cyp4a12a, Cyp4a30b, Cyp4f15, Cys1, Cyth3, Cytl1, D2hgdh, Dact2, Dagla, Dapk3, Dbp,
Dbt, Dcaf11, Dclre1a, Dcpp2, Dctn3, Dcun1d3, Dcx, Ddo, Ddost, Ddx49, Ddx51, DEAR1, Defb29, Defb34, Defb4, Defb46, Defb5, Defb6, Defb7, Defb8, Dennd4a, Dera, Dhdh, Dhrs7b, Dhrsx,
Dhx15, Dhx36, Diaph3, Dio2, Dip2b, Dlg2, Dlx6, Dmrta2, Dnaaf19, Dnah6, Dnai3, Dnajb4, Dnajc18, Dnajc27, Dnajc30, Dnajc5, Dnajc6, Dnase1l1, Dntt, Dnttip1, Doc2g, Dohh, Dok5, Dpep1, Dpy19l2,
Dqx1, Drd5, Dsg2, Dsn1, Dtl, Dtx4, Dus2, Dusp1, Dusp28, Dusp8, Duxf4, Dvl1, Dynlt1c, Dynlt5, E130308A19Rik, Ecel1, Edc3, Eeig1, Efcab14, Efhc2, Efr3a, Eftud2, Eif3k, Eif4a3l1, Eif4g2,
Eif5a, Eif5b, Ell2, Elmod1, Elovl5, Emc10, Emc8, Enpp5, Ep300, Hlf, Epb41, Epha2, Ephb1, Epn3, Epo, Ercc6l2, Erp44, Errfi1, Esd, Espl1, Espn, Esrra, Ess2, Etfa, Etl4,
Eva1a, Ext2, Fabp12, Fahd2a, Fam163b, Fam167a, Fam174a, Fam187a, Fam187b, Fam20a, Fam220a, Fam234a, Fam50a, Fam72a, Fam76b, Fars2, Fau, Fbln1, Fbp1, Fbxo32, Fbxo33, Fbxw13, Fbxw19, Fbxw20, Fbxw22,
Fbxw24, Fbxw26, Fbxw9, Fem1b, Fezf1, Ffar3, Fga, Fgf20, Fgf23, Fgf6, Fgf8, Fig4, Fkbp8, Flii, Flvcr1, Fndc9, Foxa3, Foxd3, Foxg1, Foxp2, Fpr1, Frmd4a, Fscb, Fscn1, Fstl4,
Ftcd, Ftl1, Fzr1, G3bp2, G6pc2, Gadd45a, Galm, Galns, Galnt1, Galnt6, Galntl6, Garin5a, Gata2, Gata6, Gc, Gbp6, Gcg, Gcn1, Gcsam, Gdf1, Gem, Gemin6, Gen1, Gfi1b, Ggcx,
Ghrl, Gimap6, Gja4, Gja8, Gjb2, Gjb3, Gjd4, Gk5, Gli1, Glod4, Glt6d1, Glyctk, Glyr1, Gm10220, Gm11544, Gm13547, Gm14092, Gm1587, Gm2a, Gm4736, Gm4884, Gm4952, Gm6654, Gm6812, Gm8267,
Gm9758, GMCL1L, Gmnc, Gnao1, Gnb4, Gng2, Gnl3l, Gosr2, Gp2, Gpa33, Gpbp1, Gpcpd1, Gpld1, Gpm6b, Gpr141b, Gpr165, Gpr171, Gpr183, Gpr3, Gpr6, Gprc5a, Gpx8, Gramd2a, Grcc10, Grm4,
Gsc2, Gsdma, Gsdma2, Gsdma3, Gsdmc, Gsk3b, Gtf3c1, Gtf3c2, Gtf3c3, Gtpbp10, Gtpbp4, Gtpbp6, Gucy2c, Gucy2f, Gusb, Gzmc, Gzmf, Gzmg, H1f5, H2-Aa, H2ac11, H2bc18, H4c1, H4c8, Habp4,
Hacd2, Hadha, Hadhb, Has1, Hat1, Haus5, Hbb-bs, Hbq1b, Hcfc1, Hcfc2, Hcls1, Hdac10, Hdac11, Hdx, Heatr5a, Heca, Hdc, Hes3, Hes5, Hhip, Hhipl1, Hic2, Hipk2, Hivep1, Hk2, Hmgn1,
Hmgxb3, Hnf4a, Homer3, Hormad2, Hoxc10, Hs3st2, Hs3st3a1, Hs3st5, Hsp90ab1, Hspa12a, Hspa1a, Htra2, Htt, Hyls1, Dap, Iars2, Ice2, Idi1, Idnk, Ier2, Ifi203, Ifngr1, Ift122, Ift20, Ift57,
Igf2r, Igflr1, Ikbkb, Il1b, Il1rapl1, Il1rl2, Il23a, Il31ra, Il9r, Ildr1, Ilf3, Ilrun, Ing4, Inpp4a, Inpp5a, Inpp5f, Ints7, Iqcf3, Iqcf5, Iqcj, Iqschfp, Iqsec3, Irf2bpl, Irgq, Irx6,
Itgam, Itgb2, Itpr2, Izumo1, Izumo3, Jade1, Jak1, Jakmip2, Jaml, Jkamp, Jmjd6, Jph4, Jun, Kbtbd11, Kcna5, Kcnj14, Kcnk16, Kcnn4, Kctd4, Kctd8, Kif17, Kif18a, Kif3a, Kif5c, Kir3dl1,
Kir3dl2, Klc1, Klc3, Klhl12, Klhl20, Klhl40, Prss57, Klrb1a, Krt31, Krt4, Krt5, Krt75, Krt77, Krt80, Krt83, Krt84, Krtap26-1, Krtap6-5, L3hypdh, Lacc1, Lactb2, Lair1, Larp7, Lck, Lcmt1,
Ldah, Ldb2, Ldb3, Ldc1, Ldha, Ldhd, Ldlrad4, Lekr1, Leng1, Leng9, Leprot, Letm1, Letm2, Lgi2, Lgr5, Lig1, Lingo2, Liph, Lmbr1, Lmcd1, Lmf2, Lmtk2, LOC100504710, LOC547349, Lpp,
Lrba, Lrcol1, Lrguk, Lrrc10, Lrrc28, Lrrc8a, Lrrcc1, Lrrtm2, Lsm10, Lsm2, Ltbp1, Lypd8l, Lyrm1, Lyset, Lztr1, Mab21l4, Maf, Mafb, Maff, Magea4, Magi2, Magohb, Mal2, Maoa, Map1a,
Map1lc3a, Map3k8, Map4k1, Map6d1, Mapk10, Mapk1ip1, Mapk7, Marveld2, Masp2, Mast3, Mastl, Mb, Mcam, Mchr1, Mcm3, Mcm5, Mcoln2, Mcrip1, Mecom, Med14, Med21, Med23, Med30, Meis1, Men1,
Mesp2, Mettl13, Mettl4, Mettl9, Mex3a, Mfap1a, Mib1, Mideas, Mief2, Mien1, Mif, Mitf, Mkks, Mlf1, Mmab, Atr, Mmel1, Mmgt1, Mmp10, Mmp16, Mmp1a, Mmp1b, Mndal, Moap1, Mob1a, Mpzl3,
Mrgpra1, Mrgpra2b, Mrgpra3, Mrgprd, Mrgprf, Mrgprg, Mrpl16, Mrpl19, Mrpl28, Mrps10, Mrps18b, Mrps30, Mrps28, Ms4a5, Ms4a6b, Ms4a6c, Ms4a6d, Msi2, Mslnl, Mtarc2, Mtcl1, Mterf1a, Mterf1b, Mthfd1l, Mtmr1,
Mtmr14, Mturn, Mxd1, Myadm, Mybpc3, Mycbpap, Myd88, Mydgf, Myh10, Myh14, Myl6, Mymk, Myog, Mypop, Naa20, Naa50, Nab1, Nacad, Naf1, Nampt, Nanos3, Nap1l3, Napa, Napepld, Napsa,
Nat9, Natd1, Ncald, Ncaph, Ncaph2, Ncdn, Ncmap, Ncoa6, Ndc80, Ndufa10, Ndufa11, Ndufb2, Ndufb4, Ndufb6, Ndufv3, Nectin2, Nedd1, Nedd4l, Nedd9, Nek1, Nek2, Nek7, Nelfa, Nemp1, Nepn,
Neurl1b, Neurod6, Nexn, Nf1, Nrf1, Nfe2l1, Nfe2l3, Nfkbid, Nfya, Ngp, Niban2, Nkpd1, Nkrf, Nlrp1a, Nlrp1b, Nme6, Nol4, Nol6, Nom1, Nos1, Nppb, Nr1d1, Nr1h5, Nr2e1, Nr6a1, Nrarp,
Nrip3, Nrk, Nsmce3, Nsmce4a, Nsun6, Nt5c3, Ntsr2, Nubpl, Nudt16, Nuggc, Nup133, Nup214, Nup42, Nup58, Nup98, Nwd1, Oas1d, Oas1e, Oas1h, Oas2, Oat, Ociad1, Odf2l, ODZ3, Ogfr,
Olfml2b, Olig1, Onecut3, Ooep, Opa3, Or10ad1b, Or10ak11, Or10ak12, Or10ak13, Or10ak7, Or10ak8, Or10p22, Or10u3, Or10u4, Or11i1, Or12d13, Or12e9, Or12j4, Or12k8, Or13a22, Or13j1, Or14j8, Or1j13, Or1j18, Or1p1,
Or1s2, Or2ab1, Or2ah1, Or2h1, Or2t1, Or2t6, Or2w2, Or2z9, Or51a43, Or51f1, Or51f1d, Or51f1e, Or51l14, Or5ac15, Or5al5, Or5b120, Or5b94, Or5d36, Or5v1, Or6b13, Or6c8, Or8a1, Or8b43, Or9e1, Ormdl2,
Osbpl11, Osbpl9, Osgepl1, Osgin2, Osm, Otud1, Otud5, Otud7a, Oxa1l, Oxct2a, Oxct2b, Oxgr1, Oxsr1, P2rx6, P2ry2, P4ha3, Pabir3, Pacrgl, Padi1, Paip2b, Pak3, Pak6, Paqr3, Paqr7, Pard6a,
Parp10, Pate14, Pcdh12, Pcx, Pcyt1a, Pdcl3, Pde1c, Pde7b, Pdlim1, Pdlim3, Pdp1, Pdss1, Pdzk1ip1, Pef1, Peg3, Per1, Pet100, Pex11g, Pex13, Pex3, Pex7, Pf4, Pfkm, Pgap4, Pglyrp3,
Pgm5, Pgrmc1, Phactr3, Phaf1, Phax, Phf19, Phlpp1, Phospho2, Pias3, Pigb, Pigw, Pinlyp, Pinx1, Pip4p1, Pip5k1c, Pip5kl1, Pirt, Pitx2, Pkn2, Pkp4, Pla1a, Pla2g5, Plbd1, Plcd3, Plce1,
Plcz1, Pld5, Plec, Plekhb2, Plekhh3, Plin5, Plk4, Pllp, Plppr4, Pmaip1, Pmepa1, Pml, Pmpcb, Pmvk, Pnma3, Pnpla3, Pnpt1, Podn, Pof1b, Pogk, Polb, Pold4, Polr2k, Polr3f, Postn,
Ppan, Ppig, Ppm1a, Ppm1b, Ppm1d, Ppm1h, Ppp1r14a, Ppp1r15a, Ppp1r27, Ppp1r3a, Ppp1r3c, Ppp1r42, Ppp2ca, Ppp2r2a, Ppp2r2d, Ppp2r3d, Ppy, Pramel28, Prb1b, Prb1c, Prdm9, Prdx4, Prelid3a, Prkar1a, Prkcz,
Prkg1, Prmt9, Prok1, Prom2, Prr23a2, Prr3, Prrc2a, Prss33, Prss55, Psd4, Psmb2, Psmd13, Psmd2, Psmd3, Psmd6, Pspc1, Pstpip2, Pth1r, Ptov1, Ptpn11, Ptpn2, Ptprn2, Ptprr, Ptprs, Ptpru,
Ptrh1, Pttg1ip2, Pudp, Purb, Purg, Pus10, Pwp1, Pwwp2b, Pyroxd1, R3hcc1, Rab11fip3, Rab19, Rab25, Rab4a, Rab5a, Rabgap1l, Rabgef1, Rac3, Rad23a, Rad51c, Ralgapa1, Ranbp1, Ranbp6, Rap1b, Rap1gap,
Rapgef1, Rasgrp3, Rbbp8, Rbm18, Rbm3, Rcan3, Rccd1, Rce1, Rcsd1, Rec8, Reg4, Rel, Relb, Rell1, Rem1, Rere, Resf1, Ret, Retreg1, Rfc5, Rfesd, Rgs11, Rgs22, Rhoj, Rhoq,
Rhot2, Rhox10, Rimkla, Rassf4, Rinl, Ripk4, Rlbp1, Rmc1, Rnase10, Rnase12, Rnaseh1, Rnf150, Rnf214, Rnf215, Rnf31, Rnf38, Rnf44, Rnf7, Ropn1, Rp2, Rpgr, Rpl13, Rpl27a, Rpl31, Rpl39,
Rpl4, Rpl41, Rpl5, Rpl7a, Rps29, Rps6kl1, Rps9, Rundc3a, Rusc1, S100a13, S100a2, S1pr2, Saa1, Saa2, Sack1c, Sae1, Sall4, Samd14, Saraf, Sarnp, Saxo4, Sbds, Scamp5, Scap, Scarb1,
Scg2, Scgb1a1, Scgb1b24, Scn1b, Scrn1, Scrt1, Sct, Scyl2, Sec22b, Sec23b, Sec61a1, Sec62, Sectm1b, Selenok, Sema6b, Sema6c, Senp2, Serpinc1, Sfi1, Sfmbt2, Sfrp2, Sfta2, Sgsm1, Sh2d2a, Sh2d5,
Shbg, Shd, Shisa9, Shprh, Sidt1, Sir2l1, Sirt6, Siva1, Ska1, Ski, Skic8, Skil, Skint3, Skint5, Skint7, Skint8, Skor2, Slain1, Slamf1, Slamf7, Slc12a1, Slc12a6, Slc13a2, Slc14a2, Slc17a3,
Slc18a2, Slc1a2, Slc1a7, Slc25a39, Slc26a10, Slc27a1, Slc27a3, Slc30a9, Slc36a2, Slc37a1, Slc37a3, Slc38a12, Slc38a3, Slc38a6, Slc39a1, Slc41a3, Slc44a2, Slc44a5, Slc45a1, Slc4a1, Slc67a1, Slc7a5, Slfn14, Slfn8, Slfn9,
Slitrk2, Slx4ip, Smc3, Smchd1, Smco1, Smdt1, Smim3, Smyd4, Snai2, Snap25, Snapc5, Snapin, Sncaip, Sncb, Snrpa, Snrpg, Snx10, Snx16, Snx20, Socs4, Sorbs1, Sorl1, Sox18, Sox30, Spaca3,
Spag6, Spag9, Spata2l, Spata7, Spatc1, Speer2, Speer4a1, Speer4a2, Speer4b, Speer4d, Speer4e1, Speer4f1, Sphk2, Spin1, Spin2c, Spink7, Spmap1, Spmip9, Spsb2, Spsb4, Srgap2, Srpk3, Srrd, Srrm3, Srsf5,
Ssbp4, Ssc5d, Ssh1, St14, St7, Stard3nl, Stard4, Stat1, Stat3, Stk11, Stk38l, Stk39, Stoml1, Strn4, Stxbp2, STXBP3A, Styxl1, Styxl2, Sugt1, Sulf2, Sult1a1, Sult4a1, Syce2, Syn1, Syngr3,
Synpo, Syt14, Sytl2, Tacr2, Taf11, Tas2r109, Tas2r113, Tas2r114, Tas2r117, Tas2r119, Tas2r120, Tas2r125, Tas2r136, Tas2r144, Tbc1d32, Tbcc, Tbck, Tbl3, Tcaf1, Tcam1, Tcea1, Tcf20, Tcf25, Tcim, Tcirg1,
Tctn2, Tdg, Tdpoz8, Tdrd7, Tead1, Tecpr2, Tenm4, Tex13c1, Tex50, Tfap2b, Tfpi, Tg, Tgfbr2, Tgif2, Tgm1, Tgm7, Th, Thada, Thoc1, Tigd4, Timcc, Timm8a1, Timm8a2, Timp3, Tiprl,
Tkfc, Tm9sf4, Tmc5, Tmc7, Tmcc3, Tmed2, Tmed3, Tmem102, Tmem120b, Tmem144, Tmem147, Tmem151a, Tmem167, Tmem183a, Tmem185b, Tmem198, Tmem210, Tmem217, Tmem219, Tmem238, Tmem40, Tmem44, Tmem52, Tmem59l, Tmem91,
Tmod4, Tmprss3, Tmprss9, Tnf, Tnfaip1, Tnfrsf12a, Tnfrsf13b, Tnfrsf19, Tnfrsf4, Tnfsf15, Tnk1, Tnrc18, Tnrc6c, Tnxb, Tomm5, Topors, Tpm2, Tprg1, Tra2a, Traf4, Tram2, Trap1, Trerf1, Trib1, Trim26,
Trim66, Trim7, Triobp, Trmt2a, Trmt5, Trmt61a, Trnt1, Troap, Trp53bp1, Trp53inp2, Trp63, Trpd52l3, Trpm6, Trpt1, Tsc22d1, Tsc22d2, Tspan6, Tspyl1, Tspyl4, Ttk, Ttc16, Ttc19, Ttc23, Ttc34, Ttc39d,
Ttc4, Ttll4, Ttpa, Txndc5, Txndc9, Tyrobp, Tyw1, Tyw5, Uba1y, Ubald1, Ube2b, Ube2c, Ube2h, Ubn2, Ubqln1, Ubxn1, Ucn, Ufm1, Ufsp2, Uggt1, Ugp2, Ugt2b1, Uhrf1, Umps, Unc119b,
Uncx, Unk, Uox, Upk2, Urgcp, Usp27x, Usp29, Usp46, Usp48, Usp9x, Utp15, Uts2b, Vamp3, Vangl2, Vav1, Vav3, Vbp1, Vgf, Vmac, Vmn1r195, Vmn1r218, Vmn1r230, Vmn1r28, Vmn1r66, Vmn1r76,
Vmn2r62, Vmn2r80, Vmn2r92, Vps18, Vps39, Vrk3, Vwc2, Wdr3, Wdr55, Wdr5b, Wdr64, Wdr82, Wee1, Wfdc11, Wfdc9, Wsb1, Wsb2, Wt1, Xab2, Xpo6, Xrn1, Xylb, Yju2b, Zbtb11, Zbtb21,
Zbtb46, Zc3h10, Zc3h4, Zcchc17, Zcchc3, Zdbf2, Zdhhc15, Zfand2a, Zfand2b, Zfand4, Zfat, Zfp1005, Zfp119a, Zfp119b, Zfp169, Zfp184, Zfp189, Zfp266, Zfp273, Zfp280c, Zfp335, Zfp410, Zfp426, Zfp438, Zfp446,
Zfp457, Zfp473, Zfp493, Zfp518b, Zfp523, Zfp593, Zfp595, Zfp597, Zfp607a, Zfp619, Zfp62, Zfp639, Zfp663, Zfp696, Zfp729a, Zfp747, Zfp748, Zfp827, Zfp868, Zfp869, Zfp87, Zfp874a, Zfp938, Zfp953, Zfp956,
Zfp959, Zfp963, Zfpl1, Zfr2, Zfyve27, Zg16, Zgpat, Zgrf1, Zhx2, Zkscan17, Zmiz1, Zmynd19, Znhit6, Znrf4, Zscan20, Zscan26, Zswim6, Zswim7, Zswim9, Zwilch, Zwint
